Organism: Mus musculus
Source: Enrichr library MGI Mammalian Phenotype Level 4 2024
Set type: genes associated with a phenotype
Resource: http://www.informatics.jax.org/

Genes (22):
Rnf5, Bicc1, Sox4, Tprg1, Lrrc17, Slc10a1, Plcb4, Shisal1, Nr1h4, Itch, Tmcc2, Sult1a1, Tent4a, Wwox, Shank1, Asic3, Akap13, Sik3, Rnf208, Cand1, Cftr, Vti1b

Gene set: Enlarged Gallbladder MP:0009342
